MPO Gene-Phenotype Associations
Organism: Mus musculus (genes given as human orthologs)
Source: Harmonizome
observed phenotypes of transgenic mice collected from mouse phenotyping studies

abnormal dermis reticular layer collagen network: FBN1
  an anomaly in the amount or arrangement of the criss-crossing collagen fibers that form a strong elastic network normally arranged in parallel to the surface of the skin (Mammalian Phenotype Ontology, MP_0009826)
abnormal spleen follicular dendritic cell network: LTB, NFKB2, TNF, TRADD
  any structural anomaly of the enmeshed group of antigen presenting cells with extensive dendritic processes in the spleen B cell follicle that present antigen to B cells during an immune response (Mammalian Phenotype Ontology, MP_0008473)
abnormal cd4-positive, cd25-positive, alpha-beta regulatory t cell number: BATF, FOXP3, IL2, LAIR1
  any anomaly in the number of the CD4-positive, CD25-positive T cell subset which regulates overall immune responses as well as the responses of other T cell subsets through direct cell-cell contact and cytokine release (Mammalian Phenotype Ontology, MP_0012773)
absent regulatory t cells: FOXP3
  absence of the specialized subpopulation of T cells that act to suppress activation of the immune system and thus maintain immune system homeostasis and prevent pathological self-reactivity (Mammalian Phenotype Ontology, MP_0004975)
decreased cd4-positive, cd25-positive, alpha-beta regulatory t cell number: BATF, FOXP3, IL2
  a reduction in the number of the CD4-positive, CD25-positive T cell subset which regulates overall immune responses as well as the responses of other T cell subsets through direct cell-cell contact and cytokine release (Mammalian Phenotype Ontology, MP_0010169)
absent organized vascular network: CREBBP, FOXO1, KDR, PAXIP1, PTPRB, TTN
  formation of vasculature, but failure to differentiate into stereotypic organized pattern (Mammalian Phenotype Ontology, MP_0000263)
tongue hypoplasia: EDNRA, HAND2, HHAT
bifid tongue: HOXA2, PITX1, SOX9
  Tongue with a median apical indentation or fork. (Human Phenotype Ontology, HP_0010297)
absent tongue: CYP51A1, ECE1, IFT27, OTX2
  absence of the mobile mass of muscular tissue and surrounding epithelial tissue occupying the cavity of the mouth and forming part of the floor (Mammalian Phenotype Ontology, MP_0009905)
abnormal tongue squamous epithelium morphology: SHARPIN, TP63
  any structural anomaly of the scaly epithelial layer of the tongue (Mammalian Phenotype Ontology, MP_0000765)
increased tongue size: RYK, SPTBN1
reticulocytopenia: CDK5RAP2, FLVCR1, IKZF1, NPM1, PURA, SLC4A1
  A reduced number of reticulocytes in the peripheral blood. (Human Phenotype Ontology, HP_0001896)
decreased circulating bilirubin level: BBS5, CHD7, CMTM6, KCNE2, PIK3C2A
  reduced concentration in the blood of the bile pigment bilirubin, normally found in the liver and in red blood cells (Mammalian Phenotype Ontology, MP_0005635)
abnormal urine prostaglandin level: NOS2, PTGS1, PTGS2, SLC12A1
  any change in the urinary amount of any of a class of mediators with effects of vasodilation, vasoconstriction, and smooth muscle stimulation (Mammalian Phenotype Ontology, MP_0011562)
decreased lysosomal enzyme secretion: AP3B1, AP3D1, BLOC1S4, BLOC1S5, HPS4, LYST
  production or release of glycoprotein hydrolytic enzymes is decreased compared to normal (Mammalian Phenotype Ontology, MP_0003173)
